actin cortical patch organization
Saccharomyces cerevisiae S288C, Gene Ontology annotations

A process that is carried out at the cellular level and results in the assembly, arrangement of constituent parts, or disassembly of an actin cortical patch, a discrete actin-containing structure found at the plasma membrane in cells, at sites of endocytosis.

Identifier: GO:0044396
Synonyms: actin cortical patch organisation
Parent terms: is a cellular component organization; part of cortical actin cytoskeleton organization
Child terms with annotated genes: actin cortical patch assembly (14)
Aspect: biological process
Evidence codes: IBA biological aspect of ancestor; IEA electronic annotation; IMP mutant phenotype

Genes annotated directly (9):
- ARC15 (Arc15p): involved in, IMP PMID:10377407
- ARC18 (Arc18p): involved in, IMP PMID:10377407
- ARC19 (Arc19p): involved in, IMP PMID:10377407
- ARC35 (Arc35p): involved in, IMP PMID:10377407; IBA
- ARC40 (Arc40p): involved in, IMP PMID:15485833
- ARP2 (actin-related protein 2): involved in, IMP PMID:10377407
- ARP3 (actin-related protein 3): involved in, IMP PMID:10377407; IMP PMID:15534003; IBA; IEA
- EDE1 (Ede1p): involved in, IMP PMID:25366307
- TWF1 (twinfilin TWF1): involved in, IMP PMID:16569665

Further genes annotated to more specific terms (14):
- ABP1 (Abp1p)
- AIM3 (Aim3p)
- AKL1 (serine/threonine protein kinase AKL1)
- ARK1 (serine/threonine protein kinase ARK1)
- ENT1 (epsin)
- ENT2 (epsin)
- ENT4 (Ent4p)
- GID12 (Gid12p)
- LDB17 (Ldb17p)
- PAN1 (actin cytoskeleton-regulatory complex protein PAN1)
- PRK1 (serine/threonine protein kinase PRK1)
- SLA1 (cytoskeletal protein-binding protein SLA1)
- SLA2 (Sla2p)
- SYP1 (Syp1p)
